Organism: Homo sapiens
Source: ChEA3 tissue library, pancreas
Content: genes co-expressed with the factor in samples of this tissue

Co-expressed genes (300):
WHRN, DNAJB2, CTIF, PHF2, KDM5C, DUSP8, MAPKBP1, SYNGAP1, FLCN, HDAC5, ARHGAP44, ARVCF, UBXN6, SCRT1, VPS39, PHF1, ZER1, PLEKHM2, NYAP1, WASH5P, TBC1D9B, CRY2, AMPD2, CHPF2, ZSCAN18,
KIF1A, ALPK3, GORASP1, BAP1, SLC26A11, USP19, CAND2, ZNF516, PI4KA, CAMKK1, RSAD1, MAPK8IP1, FAM219A, FBXL16, RAB11FIP5, USP20, RUNDC3A, ARHGEF7, PARP6, PLPPR2, AHDC1, KCNH2, PSD, VEGFA, WDR45B,
DNAJC5, CLCN6, IFFO1, VGF, SMG5, CCAR2, ZNF76, MAN2A2, EMC10, KRABD3, NDEL1, GRIK5, BRD1, ZBTB4, CRMP1, IRF2BP1, FOXP4, PTPRN, ZSWIM8, VPS37C, CSNK1D, NXF1, PIGG, TPPP, GPRIN1,
TESK1, ZZEF1, ZMIZ1, NPHP4, STIMATE-MUSTN1, FOXG1, RAB15, LEMD2, PHC2, DHX30, BAIAP3, TMEM65, SLC25A25, USP35, ZCCHC14, FGFR1, SPTBN4, ZNF662, SLC25A27, BSN, KLHL36, TOM1, MAPK8IP2, ATG13, JUND,
FURIN, RUFY3, STX3, ZNF853, AMER3, CELF3, BAHD1, DPYSL4, CACNA1H, DPP6, EML6, PRRC2B, CELSR3, MTMR3, DCAF8, PTP4A3, MON1B, XPC, STK40, NDRG4, MTSS2, PDZRN3, RALGDS, MEF2D, CDK20,
WFS1, BRSK1, NKX6-1, AKAP8L, MPP2, PPP2R5B, VPS26B, EEF1GP3, CDH4, CORO7, PHF21B, GOLGA3, KDM6B, DVL3, TEF, RP1-172N19.1, ZFYVE27, PELI3, PINK1, TRAPPC9, DTX3, EFCC1, MINK1, KLC1, NEURL1,
SLC29A4, DCUN1D3, ELAVL3, DIP2C, RNF220, NISCH, KLC2, ARIH1, PPL, ZNF629, CT55, TSPYL4, KNDC1, GPAT4, SYT14, TRAK1, TTLL6, CIC, BCL6, PER1, SACK1G, ZXDC, RAB12, RAI1, MNX1,
GFOD3P, CAMTA2, RAD52, IP6K1, KXD1, USF1, SOWAHA, HECTD4, SLC22A17, KLHL34, INSYN1, A3GALT2, EEIG1, PER2, WNT3, SGSM2, RAPGEF1, FAM76A, KATNIP, XKR7, UPF1, GRAMD4, CNKSR2, DLGAP4, POM121,
PPP1R3F, IRX2, RP11-474L11.5, ZNF300P1, ZBTB17, CYCSP35, POM121C, ZNF697, FGF17, FBXW4, PI4KB, CBX6, WDR6, VEZF1P1, RREB1, ZNF746, PCNX2, RAP1GAP2, GRM3, GTPBP1, MYOG, RPL7AP31, SESN2, HS3ST3B1, PKD1,
RP11-472B18.1, ZFAND3, APBA1, FAM131A, TSPOAP1, AC006014.7, H1-10, DVL2, AKAP8, ALKBH5, KRTAP5-4, SMAD7, ABL1, RP11-113I24.1, RP11-628J14.1, FOXB1, SLC6A6, CELF5, RAD51AP1P1, RAP1GAP, NDUFAF4P2, ACTR1B, RP11-1217F2.22, SCUBE1, ZNF687,
FBXO31, KIFC3, SLC35G3, SALL3, RP11-93O17.2, RP11-548N1.1, RUSC2, OR7E55P, FGF8, OTUD4P1, PDGFA, RP11-266E8.2, ATP8A2P2, BRD7P1, HMGN1P14, MSX1, TBR1, ZNF862, EFR3B, PRAMEF17, ZNF736P11Y, RP3-455H14.1, RP11-480O10.2, RP11-307L3.2, DLG4,
RP11-534I8.1, PPP1R12BP1, VN1R8P, CDY7P, RUSF1, AC004386.4, MTND4P13, UBE2HP1, RP6-159A1.2, ABC7-42418200C9.1, RP5-964H19.2, RP13-383K5.4, RP11-159K7.1, GPR85, IMPDH1P6, FARSBP1, DNAJB5P1, CTD-2299E8.1, HNRNPA1P47, RP11-638L3.4, EMX2, URGCP, RPL7AP69, VWA7, PSMC1P3

Transcription factor: MBD1 (methyl-CpG binding domain protein 1)
